Compound: Arotinoid acid
Species: Homo sapiens
Database: Probes & Drugs

Targets (5):
- CYP26A1 (cytochrome P450 family 26 subfamily A member 1): biochemical pActivity 5.25
- CYP3A4 (cytochrome P450 family 3 subfamily A member 4): biochemical pActivity 5.43
- RARA (retinoic acid receptor alpha): biochemical pActivity 8.26
- RARB (retinoic acid receptor beta): biochemical pActivity 9.52
- RARG (retinoic acid receptor gamma): biochemical pActivity 10.19
